Organism: Mus musculus
Source: CellMarker 2.0
Tissue: Brain
Condition: Glioblastoma

Marker genes (2):
- Rgs5 (regulator of G-protein signaling 5): experiment (PMID 33531372)
- Vtn (vitronectin): experiment (PMID 33531372)

Cell type: Pericyte-like cell, Brain, Glioblastoma
Papers: Premalignant Oligodendrocyte Precursor cell Stall in a Heterogeneous State of Replication Stress Prior to Gliomagenesis. Cancer research 2021 (PMID 33531372)
